Organism: Mus musculus
Source: miEAA, NPInter precursor

microRNAs (2):
mmu-mir-132, mmu-mir-223

microRNA set: NONMMUG003703
